ectodermal dysplasia 10B
Xenopus laevis, Alliance of Genome Resources disease annotations

A hypohidrotic ectodermal dysplasia that has material basis in homozygous or compound heterozygous mutation in the EDAR gene on chromosome 2q13.

Identifier: DOID:0111665
Synonyms: AUTOSOMAL RECESSIVE HYPOHIDROTIC ECTODERMAL DYSPLASIA SYNDROME; ECTD10B; ectodermal dysplasia 10B, hypohidrotic/hair/nail type, autosomal recessive; ECTODERMAL DYSPLASIA 10B, HYPOHIDROTIC/HAIR/TOOTH TYPE, AUTOSOMAL RECESSIVE; EDA
Parent terms: is a autosomal recessive disease; is a hypohidrotic ectodermal dysplasia
Evidence codes: IEA electronic annotation

Associated genes (2):
- edar.S (ectodysplasin A receptor S homeolog): implicated via orthology, IEA based on EDAR (Hsa)
- edar.L (ectodysplasin A receptor L homeolog): implicated via orthology, IEA based on EDAR (Hsa)
